Organism: Rattus norvegicus
Source: miRDB v6.0
Method: targets predicted by MirTarget, scored from 50 to 100; a score above 80 is most likely real

Predicted targets, score 80 to 90 (18):
Angptl4, Ccdc51, Ccnt2, Cdh10, Clec7a, Clk2, Eif5a2, Fam186b, G6pd, Got2, Gstm1, Mal2, Mmp3, Ncor1, Necap2, Pitpnm2, Syt11, Trib1

Predicted targets, score 90 to 100 (3):
- Ago1 (argonaute RISC component 1)
- Reep6 (receptor accessory protein 6)
- Ssbp3 (single stranded DNA binding protein 3)

microRNA: rno-miR-377-5p
